Organism: Homo sapiens
Source: Rat Genome Database disease ontology annotations
Evidence codes: IAGP association of genotype and phenotype

Genes annotated directly (1):
- SLC17A5 (solute carrier family 17 member 5): IAGP from ClinVar; IAGP from ClinVar PMID:10581036; IAGP from ClinVar PMID:15172001; 2 more

Disease: Free Sialic Acid Storage Disease
Identifier: DOID:9000742
Synonyms: N-acetylneuraminic acid (NANA) storage disease (NSD)
Parent terms: is a sialuria
